Disease: Dyspepsia
Species: Homo sapiens
Database: Rat Genome Database disease ontology annotations
Description: Impaired digestion, especially after eating.
Identifier: DOID:9001204
Synonyms: Dyspepsia, indigestion; dyspepsias; Indigestion
Parent terms: is a functional gastric disease; is a Digestive Signs and Symptoms
Evidence codes: IAGP association of genotype and phenotype; ISO sequence orthology

Genes annotated directly (6):
- CRH (corticotropin releasing hormone): ISO PMID:21589865
- HTR3A (5-hydroxytryptamine receptor 3A): IAGP PMID:22014438
- IFNG (interferon gamma): treatment, ISO PMID:28854971
- IL10 (interleukin 10): IAGP PMID:28965252
- SLC6A4 (solute carrier family 6 member 4): IAGP PMID:22014438 | susceptibility, IAGP PMID:24720453
- TNXB (tenascin XB): IAGP from ClinVar PMID:25741868

Shown not to apply (1):
- IL10 : no association, IAGP PMID:28965252
